Organism: Caenorhabditis elegans
Source: WormEnrichr library GO Biological Process AutoRIF Predicted zscore
Set type: genes predicted for the term from their co-expression with genes already linked to it

Genes (200):
ama-1, ani-1, apc-17, apt-9, arid-1, athp-1, atm-1, attf-3, B0511.12, bltp-2, bris-1, C01F1.6, C03E10.3, C06A1.4, C28A5.2, C32D5.10, C50F2.2, cdk-2, chc-1, chk-2, cip-2A, cls-2, cmtr-1, cnk-1, D1044.6,
daf-2, dgk-4, dhc-1, dhhc-8, dip-2, dna-2, dock-11, dog-1, dpy-28, duo-1, ect-2, eel-1, efa-6, efl-2, egg-5, egg-6, egl-27, ekl-7, F01G4.4, F34D10.4, F37A4.6, F41H10.3, F56C9.10, fnip-2, gap-3,
gcn-2, gex-3, gpr-158, gsox-1, hcp-1, hcp-2, hecd-1, him-1, hmp-2, hrde-1, hrpu-1, hum-2, icp-1, ints-2, K12D12.5, kcnl-3, kin-4, klp-10, klp-15, klp-16, klp-18, klp-19, kvs-2, lat-1, let-526,
let-711, let-765, let-99, lex-1, lin-13, lin-36, lin-5, lrg-1, lron-6, lst-6, M03C11.3, M04F3.5, maph-1.2, maph-1.3, mask-1, mec-10, mec-18, mel-28, mep-1, mig-38, morc-1, mrck-1, mtm-3, nhl-2, nmy-2,
npp-10, npp-14, npp-21, npp-3, npp-6, npp-7, npp-8, npp-9, nte-1, osm-1, osm-3, par-3, par-4, pcf-11, pgal-1, phkb-1, picd-1, pid-5, pis-1, pisy-1, pod-1, pole-1, ppm-1.D, pqn-20, pqn-41,
pqn-59, pqn-87, prg-1, prp-8, ptp-3, puf-10, rbc-2, rbf-1, rga-4, rict-1, rin-1, rod-1, rpn-2, rrf-3, rskn-1, sas-1, sax-7, scc-1, scc-2, scc-3, sep-1, set-16, set-9, sinh-1, slmp-1,
smc-3, smc-4, snet-1, snf-6, snrp-200, spd-1, spdl-1, spr-5, ssl-1, sur-2, T04C9.1, T24B8.7, T28B11.1, taf-2, taf-6.2, tat-3, tbc-8, tebp-2, top-2, trp-4, trr-1, tsct-2, ubr-5, ubxn-3, unc-16,
unc-25, unc-26, unc-40, unc-71, vab-1, vps-50, wnk-1, xpo-1, Y35H6.3, Y41D4B.4, Y48G1C.8, Y50D7A.8, Y53F4B.9, Y53G8AL.1, Y55B1AR.2, Y57A10A.31, Y59A8B.21, Y71G12B.13, Y75B8A.13, Y79H2A.3, ZC443.4, zfp-1, ZK688.5, ztf-20, zyg-9

Set: microtubule depolymerization (GO:0007019)
